Organism: Caenorhabditis elegans
Source: Gene Ontology annotations
Aspect: molecular function
Evidence codes: IDA direct assay

Genes annotated directly (3):
- alg-1 (Protein argonaute-1): enables, IDA PMID:24763381
- alg-2 (Protein argonaute-1): enables, IDA PMID:22904066
- csr-1 (Piwi domain-containing protein): enables, IDA PMID:18007599

GO term: endoribonuclease activity, cleaving siRNA-paired mRNA
Catalysis of the endonucleolytic cleavage of the mRNA in a double-stranded RNA molecule formed by the base pairing of an mRNA with an siRNA, yielding 5'-phosphomonoesters.
Identifier: GO:0070551
Parent terms: is a RNA endonuclease activity producing 5'-phosphomonoesters, hydrolytic mechanism
